Sus celebensis: curated Gene Ontology annotations
Source: UniProt-GOA
Evidence codes: ISS sequence or structural similarity

mitochondrial inner membrane (cellular component, GO:0005743)
- MT-CYB (Cytochrome b): located in, ISS
